Organism: Mus musculus
Source: DoRothEA, low-confidence levels D and E
Confidence scale: A (highest, curated) to E (lowest, predicted from motifs or co-expression)

Confidence D, negative mode of regulation (15):
E2f1 Klk1 Klk1b1 Klk1b11 Klk1b16 Klk1b21 Klk1b22 Klk1b24 Klk1b26 Klk1b27 Klk1b3 Klk1b4 Klk1b5 Klk1b8 Klk1b9

Confidence D, positive mode of regulation (2):
Agr2 Ar

Transcription factor: Pa2g4 (proliferation-associated 2G4)
